microRNA set: CTC-436P18.3
Species: Homo sapiens
Database: miEAA, NPInter mature

microRNAs (1):
- hsa-miR-106a-3p
